# dehydrodolichyl diphosphate synthase complex

Organism: Schizosaccharomyces pombe
Source: Gene Ontology annotations
Aspect: cellular component
Evidence codes: IBA biological aspect of ancestor; IEA electronic annotation

A protein complex which is capable of dehydrodolichyl diphosphate synthase activity.

Genes annotated directly (2):
- nus1 (ditrans,polycis-decaprenylcistransferase): part of, IEA; IBA
- rer2 (cis-prenyltransferase): part of, IBA

Identifier: GO:1904423
Parent terms: is a polyprenyl diphosphate synthase complex
